# Smarce1 (SWI/SNF related BAF chromatin remodeling complex subunit E1)

Organism: Mus musculus
Source: RegNetwork

Targets (35):
Gli1, Smarcc2, Actl6a, Smarcc1, Phf10, Tlx3, Smarcb1, Smarca4, Mecp2, Pou5f1, Hdac2, Esr1, Foxp3, Arid1a, Runx1, Rnf41, Chd7, Baz1b, Myog, Tshz3, Brm1, Smarcd2, Tfcp2l1, Smarcd3, Top2b,
Btk, Ets2, Nfe2, Actl6b, Smarca2, Tcf3, Leo1, Nrg1, Chaf1a, Smarcd1
